Organism: Homo sapiens
Source: Harmonizome dataset DISEASES Text-mining Gene-Disease Association Evidence Scores
Set type: disease
Association: gene-disease associations from automated text-mining of biomedical literature
Measurement: association by text-mining

Genes (68):
TTR, TNNI3, FIP1L1, TNNT2, CLCN1, TPM1, PDGFRA, MYH7, MYPN, ACTC1, TNNI1, MYH6, RNASE3, FMN2, DIO3, ANKRD1, ACE, SCX, MYL12A, APCS, SPTAN1, MYL3, CSRP3, PRKAG2, PLN,
VCL, FMN1, DNAH8, CRYAB, FGF9, CDK11A, NPPA, MYL2, NPPB, GREM2, SGCG, GJA1, EPX, PITX1, FKBP1A, GNAQ, DMD, TPM3, ARRB1, GAN, JUP, CCL18, ABCC6, IL5, SAA2,
MAP2K7, DSP, NDUFS7, LAMP2, RPS6, IDS, DES, HFE, CD79A, TF, ETV6, NR0B1, IKBKG, MGAM, TTN, LAMA2, FLNC, IFNA2

Gene list: restrictive cardiomyopathy
Restrictive left ventricular physiology is characterized by a pattern of ventricular filling in which increased stiffness of the myocardium causes ventricular pressure to rise precipitously with only small increases in volume, defined as restrictive ventricular physiology in the presence of normal or reduced diastolic volumes (of one or both ventricles), normal or reduced systolic volumes, and normal ventricular wall thickness. (Human Phenotype Ontology, HP_0001723)
